positive regulation of oocyte maturation (GO:1900195)
Homo sapiens, miEAA, GO Annotations indirect mature

microRNAs (4):
hsa-miR-21-5p hsa-miR-26b-5p hsa-miR-335-5p hsa-miR-7-5p
